aldehyde-lyase activity
Candida parapsilosis CDC317, Gene Ontology annotations

Catalysis of the cleavage of a C-C bond in a molecule containing a hydroxyl group and a carbonyl group to form two smaller molecules, each being an aldehyde or a ketone.

Identifier: GO:0016832
Parent terms: is a carbon-carbon lyase activity
Child terms with annotated genes: indole-3-glycerol-phosphate lyase activity (1)
Aspect: molecular function
Evidence codes: IEA electronic annotation

Genes annotated directly (1):
- FBA1 (fructose-bisphosphate aldolase): enables, IEA

Further genes annotated to more specific terms (1):
- TRP3 (bifunctional anthranilate synthase/indole-3-glycerol-phosphate synthase)
